OLFML3 (Homo sapiens): relations recorded in curated interaction databases

OLFML3 interacts with AGRN (BioGRID) [PMID 29872149]; CKMT2 (IntAct/BioGRID/HPRD) [PMID 16169070]; DPAGT1 (BioGRID) [PMID 33961781]; EZH2 (BioGRID) [PMID 27634302]; FEZ1 (IntAct/BioGRID/HPRD) [PMID 16169070]; HSPB3 (IntAct/BioGRID/HPRD) [PMID 16169070]; KMO (BioGRID) [PMID 33961781]; MAP7D2 (IntAct/BioGRID) [PMID 28514442, 33961781]; MYOC (BioGRID/HPRD) [PMID 16289162]; SETDB1 (IntAct/BioGRID/HPRD) [PMID 16169070]; UQCR10 (IntAct/BioGRID) [PMID 30021884].